positive regulation of autophagosome maturation
Homo sapiens, Gene Ontology annotations

Any process that activates or increases the frequency, rate or extent of autophagosome maturation.

Identifier: GO:1901098
Synonyms: activation of autophagosome maturation; positive regulation of autophagic vacuole fusion; positive regulation of autophagosome fusion; up regulation of autophagic vacuole fusion; up regulation of autophagic vacuole maturation; up regulation of autophagosome maturation
Parent terms: is a positive regulation of organelle organization; is a positive regulation of macroautophagy; is a positive regulation of protein-containing complex disassembly; is a regulation of autophagosome maturation
Regulates: positively regulates autophagosome maturation
Aspect: biological process
Evidence codes: IBA biological aspect of ancestor; IDA direct assay; IMP mutant phenotype; TAS traceable author statement

Genes annotated directly (7):
- UVRAG (UV radiation resistance associated): involved in, TAS PMID:21118109
- TOM1 (target of myb1 membrane trafficking protein): involved in, IMP PMID:23023224
- IRGM (immunity related GTPase M): involved in, IMP (occurs in macrophage) PMID:16888103
- SMCR8 (SMCR8-C9orf72 complex subunit): involved in, IMP PMID:28195531
- CALCOCO2 (calcium binding and coiled-coil domain 2): involved in, IMP PMID:25771791; IBA
- FYCO1 (FYVE and coiled-coil domain autophagy adaptor 1): involved in, IMP PMID:26468287; IBA
- ADRB2 (adrenoceptor beta 2): involved in, IDA PMID:23708524
